Organism: Bos taurus
Source: Gene Ontology annotations
Aspect: molecular function
Evidence codes: IEA electronic annotation

Genes annotated directly (1):
- KCNK3: enables, IEA

GO term: open rectifier potassium channel activity
Enables the transmembrane transfer of a potassium ion by an open rectifier voltage-gated channel. An open rectifier current-voltage relationship is one in which the direction of rectification depends on the external potassium ion concentration.
Identifier: GO:0005252
Parent terms: is a voltage-gated potassium channel activity
